Organism: Homo sapiens
Source: ChEA3 tissue library, brain
Content: genes co-expressed with the factor in samples of this tissue

Co-expressed genes (300):
FABP5P5, P2RY4, MTND2P7, C3P1, REXO1L3P, PRKAG3, RP11-536C10.20, OR4A7P, OR8H2, YRDCP3, LCE6A, RP11-551G24.3, TEX44, KRT8P9, AC009237.10, AC092580.1, RNF224, RP11-468N14.11, SLC25A38P1, KIR2DL4, AK3P4, KLRF1, RPL6P5, RP13-346H10.2, RANP7,
ITPRID1, SPCS3, RP11-235G24.2, RP11-434J24.2, HSPE1P13, CLCNKB, RP11-1223D19.1, LTV1P1, DUX4L17, RP1-128O3.5, AC008069.2, FAM106C, CH17-13I23.2, OR4N1P, RP13-492C18.2, NXPE4, CAVIN4, AP000647.3, WDR54, TRAV1-2, ZNF300P1, TRAV12-2, SIX1, RP11-680E19.2, TNFRSF13B,
RP11-534I8.1, NFE2L3P1, RP11-44N12.4, NATD1, NCBP1, GRM8, UBE2V1P1, RP11-586K12.13, AC108938.5, RP11-345F18.1, USP9YP3, ACTR1A, ACTG1P4, RP11-556O9.4, RP11-111A24.2, AC004899.3, ESPNP, NBPF6, CLCNKA, RPL34P22, LHX8, AC006960.5, AC024937.6, LPIN2, PRRG4,
TFAP2E, RP11-177B4.1, NPM1P29, LMAN1, RPL21P50, C1orf159, RP11-454P7.3, ZNF148, RPL12P20, SPATA31D2P, ZNF91, MFN2, SH2D6, BTF3L4P1, UBASH3A, KPNA7, SH2D4A, BNIP3P36, C3, AC079355.1, P2RX4, RP4-800G7.2, SPATA31D1, SOX5P1, TPRKB,
RP11-536C10.12, COLQ, RP11-391J13.1, GAPDHP62, C1QA, HMGB1P46, ACTBP6, C1QB, LAPTM5, KRT8P38, RP11-57B24.2, WDR35, FCGBP, RP11-147I3.1, AC156455.2, NDUFV2P1, SOD3, AL355480.1, LGALS9, KB-1592A4.16, RUFY4, PRR13P2, NFE2L3, MRPL9P1, SOST,
UPK3B, CD160, REXO1, APOC1, NDUFA8P1, OR5BS1, RP1-303A1.1, RBP2, ADIPOR1P1, C1QC, IFNA17, RP1-296G17.3, AC009237.8, RMI2, NLRP13, SF3B5, CTB-167G5.3, LURAP1L, RP11-356K22.1, RSL24D1P1, ARHGAP4, PLA2G2A, PCED1CP, RP11-149F8.4, RP11-458D21.5,
RP3-391O22.3, TREM2, ARFRP1, RP11-667F9.1, CTB-31N19.2, IFNL1, AQP1, TYW1B, LSM3P5, TMPRSS2, SLC50A1, RP1-232L24.4, SOCS5P5, JKAMP, PRSS38, FCGR3A, OAS1, SPANXA1, SPANXA2, OS9, HLA-F, FAM106A, FERMT1, FABP5P4, TBC1D10B,
NPIPA3, ZNF470, NFKBIZ, MED6P1, CT45A3, RP11-449L13.2, ALX1, SPPL2A, MAGED2, TLR6, PIK3CA, IL12B, RELA, SPAG4, BCRP1, HLA-C, TUBBP6, IBSP, IARS2P1, WASF2, TSPAN31, PMEPA1, BTN3A2, FLG, HOXD10,
TMEM176B, FAM234B, TGFA, PYY, DNAJB4, OR6C7P, EMX2, CTSZ, ACTL10, CYP4F12, RANP3, RP11-673C5.1, NDUFV2, MECOM, MELTF, CACNA1S, CXCR4, TGFBRAP1, CPA6, TNFSF4, MGAT4EP, WDCP, RP11-1217F2.9, RP11-96L14.8, TOMM22P4,
CST9LP2, DHX58, TRDJ2, SERPINB5, CD74, RP11-144C9.1, MLKL, AC104389.32, CTC-451A6.5, B3GNT7, DMRT1, ZNF750, SMIM19, TYROBP, TAS2R14, SERPINA3, CDC14B, MTCO3P13, CD53, KLLN, PLEKHA8, PKN1, CXCL1, CIBAR2, CD14,
RP11-1275J23.3, CTD-2062F14.2, PRSS44P, NIPSNAP3B, FCGR1A, SULT2B1, SNX31, ANO7, AC136289.1, GMIP, AL355480.3, STRA6, CD163, SLC22A20P, BCAN, MBOAT1, RASSF2, RP11-235D19.2, TACR3, OR52A5, PARP10, PSMB7P1, RP11-703I16.3, SIGLEC1, AKR1B1P1,
TPTE2P5, IFI30, AC131263.1, GATA4, HOXC10, VN1R8P, APOE, SLC12A1, HLA-A, NAPSB, HCLS1, ELP4, APLN, OR51N1P, RP11-216M21.4, MUC2, GAL3ST4, HOXC11, PAQR5, PBLD, HOXD11, IFNL2, PPP1R2B, PARVG, CHI3L2

Transcription factor: TBX5 (T-box transcription factor 5)
